# retinal ganglion cell axon guidance

Organism: Homo sapiens
Source: Harmonizome dataset GO Biological Process Annotations
Set type: biological process
Association: gene-biological process associations from curated gene annotations
Measurement: association by literature curation

The process in which the migration of an axon growth cone of a retinal ganglion cell (RGC) is directed to its target in the brain in response to a combination of attractive and repulsive cues. (Gene Ontology, GO_0031290)

Genes (18):
- ZIC2 (Zic family zinc finger 2)
- POU4F3 (POU class 4 homeobox 3)
- NRP1 (neuropilin 1)
- NRCAM (neuronal cell adhesion molecule)
- SLIT1 (slit guidance ligand 1)
- EPHB2 (EPH receptor B2)
- EPHB3 (EPH receptor B3)
- EFNA5 (ephrin A5)
- PTPRM (protein tyrosine phosphatase receptor type M)
- ISL1 (ISL LIM homeobox 1)
- EPHB1 (EPH receptor B1)
- POU4F2 (POU class 4 homeobox 2)
- SEMA4F (ssemaphorin 4F)
- SLIT2 (slit guidance ligand 2)
- ROBO2 (roundabout guidance receptor 2)
- BMPR1B (bone morphogenetic protein receptor type 1B)
- ISL2 (ISL LIM homeobox 2)
- EPHA7 (EPH receptor A7)

Link: http://amigo.geneontology.org/amigo/term/GO:0031290
